Organism: Homo sapiens
Source: Harmonizome dataset DisGeNET Gene-Disease Associations
Set type: disease
Association: gene-disease associations curated from genetic association studies
Measurement: genetic association by data aggregation from genome-wide association and other genetic association studies

Genes (7):
- ACTB (actin beta)
- AFM (afamin)
- AFP (alpha fetoprotein)
- AQP4 (aquaporin 4)
- MOG (myelin oligodendrocyte glycoprotein)
- POU2F3 (POU class 2 homeobox 3)
- SETD3 (SET domain containing 3, actin N3(tau)-histidine methyltransferase)

Gene set: Acute Flaccid Myelitis
Link: https://www.disgenet.org/browser/0/1/0/C4290000
